Hydatidiform Mole, Recurrent, 3
Rattus norvegicus, Rat Genome Database disease ontology annotations

Hydatidiform mole is a human pregnancy with abnormal or no embryonic development and excessive trophoblastic proliferation. Partial hydatidiform moles have a triploid dispermic genome, with 2 sets of paternal chromosomes and 1 set of maternal chromosomes; complete hydatidiform moles have a diploid androgenetic genome with all chromosomes originating from 1 (monospermic) or 2 (dispermic) sperms, and no maternal chromosomes. Recurrent hydatidiform mole-3 (HYDM3) is caused by homozygous or compound heterozygous mutation in the MEI1 gene on chromosome 22q13. (OMIM)

Identifier: DOID:9005301
Synonyms: HYDM3; MEI1-related condition
Parent terms: is a Hydatidiform Mole
Evidence codes: ISO sequence orthology

Genes annotated directly (1):
- Mei1 (meiotic double-stranded break formation protein 1): ISO from OMIM; ISO from ClinVar PMID:25741868
